Organism: Homo sapiens
Source: ChEA3 tissue library, circulatory
Content: genes co-expressed with the factor in samples of this tissue

Co-expressed genes (300):
IFIT3 SMTNL1 CMPK2 RSAD2 SLC8A2 USP18 RTP4 EPSTI1 MC5R IFIT5 NHLH1 TEKT1 SNAPC1 FBXO39 IFIT1 IFIH1 MX1 OR7E115P RIGI ACR DCLRE1CP1 HELZ2 IFITM1 ISG15 DTX3L
MIA-RAB4B TRIM14 BATF2 SP110 HERC6 FAM194C ATP2B3 SRMS IFI6 OASL SQSTM1 OAS3 RRH SMIM23 OAS2 OAS1 FUT7 CDC42EP1 SHFL DASS-161H22.6 OR2K2 NLRP9 USP36 RP1-102E24.6 PNPT1
PARP9 TAP1 IRF7 MX2 CEACAM20 TECTA IFIT2 RP4-641G12.3 ERN1 VWA3A DHX58 HERC5 TAP2 DDX60L RP11-113K21.3 EPHA8 PML HSD17B3 MAJIN SLC25A28 SLC15A3 UBE2L6 ZNFX1 PARP10 UNC5CL
STX1A NEURL3 TDRD7 IFNA20P GJB5 GJB4 DDX60 RP11-476C8.2 NXF5 HSD3B2 TRPM1 LLNLR-304A6.2 SLC5A11 GNAT1 SAMD9 ATP6V1G2-DDX39B CYP1A1 AOC2 HLA-DOB PATL1 RPS20P23 SP6 BCAN SP140L NPBWR1
NLGN3 TRIM21 CD274 CMTR1 GDF15 ABCB11 RP11-1277A3.2 SLC6A13 STAT1 ZRSR2P1 PYY2 PLSCR1 AMH CLDN6 RP11-1319K7.1 RP11-195E2.2 LY6G6C N4BP1 ARL14 GAL3ST1 TRIM25 IL15RA TWNK ANO7L1 CTRB2
ZNF385A HPX PRSS3P4 REM2 ADAR UNC93B1 PLAC8L1 CYP21A1P SHISA5 CTRB1 PRDM10 FOSL1 RNF114 OR10J3 ATE1OSP LY6E BNIP5 LRIT3 RP11-694I15.7 HSF5 OLFM5P RP11-55J15.2 SLC35G2 KCMF1 RP11-195E2.1
OLIG2 PYY GPR142 PARP12 IFI16 SH2D4B SLC10A5 RRN3 MATN1 CLASRP PPAN-P2RY11 EPHA2 GMEB2 FBRS ZNF296 PRSS51 KLRG2 CORO7-PAM16 SLC12A7 BRPF3 SPATS2L NCOR2 TRIM22 GABRR2 ACSM4
FNDC8 UBQLNL TEKT5 SERINC4 FBXO6 PALM2AKAP2 GNG3 DDX31 OGFR CCNB3 TIGD4 NOP14 ATF4 ACTRT1 MYD88 HGFAC RIPOR1 CDV3 GRIK4 CTC-487M23.8 RP11-108F13.2 RP5-1055C14.6 TICAM1 OR7E26P IFITM3
GH1 EN2 AP3D1 OR52K3P RP11-1348G14.6 TRIM26 TSSK5P LRRC59 TTLL6 KIFC3 IL4I1 ZNF425 AC068134.10 PPP1R18 PPP1R15A DHX37 BRAP C16orf96 PABPC1L2B GTPBP1 PPRC1 ALG2 CPO RASSF1 ATXN1L
ZNF697 NDUFA5P8 SPMIP4 RP11-6L6.2 AKAP17A RP11-2C24.5 DRICH1 RP11-466G12.3 ZCCHC2 BHLHA15 SURF6 CPLX3 RP4-713B5.2 ZYX SRP68 MIPEPP3 GPATCH1 ZNF319 AFF3 SUPT6H ZC3H3 OVGP1 RNF213 EIF2AK2 CANX
RBCK1 LAP3 SAP130 IFI44 AJUBA AC017079.3 CITED2 CNKSR1 BNIP3P11 ZNF316 FAM86B1 PTBP1 AC016831.6 SUPT5H CSRNP1 GPN2 TLR9 IFNA22P TRIM64B TEX2 PNO1 CTD-2521M24.13 LMAN1L VPS37C HSD3B1
ARTN AC079325.5 EIF4G1 ENDOU INO80 FUT5 LGALS9 IFI27 IFNB1 SYCE2 LRSAM1 RP11-686D22.3 PLCH2 HSPA5 FCF1P2 RP11-287D1.3 STRN4 RP11-362M19.1 AC005077.14 NR1D1 RP11-126O22.10 RP11-730A19.9 FOXA3 OSGIN1 PISD

Transcription factor: ETV7 (ETS variant transcription factor 7)
